GATA6 (GATA binding protein 6)
Homo sapiens, ChEA3 tissue library, other lower GI

Content: genes co-expressed with the factor in samples of this tissue

Co-expressed genes (300):
ISX HNF4A IL22RA1 CDX2 USH1C SLC39A5 VIL1 UNC5CL CEBPA FGFR3 MUC13 NHSL1 LGALS2 SLC7A7 HEPH EPHX2 XPNPEP2 PKLR PLEKHG6 MYO7B CLDN2 ACSS1 C2orf72 PLEKHA6 PLAGL2
OSBP2 HNF1A DUSP16 MAF CDHR5 PTPRF ERBB3 MYO7A FGFR4 CRACD MUC17 REG4 LRP5 SLC9A3 ALDH18A1 MEP1A MYH14 SIPA1L3 PTK2B GATA5 MAPK13 FMO1 CGN CORO2A NOL4L
SLC27A2 TMEM164 NEURL1 PITX2 CRYBA2 SLC22A23 DDC AC007325.2 B3GNT3 IGSF3 AMN TMT1B TJP2 GOLIM4 CAMK2N1 CHP2 VSTM2B SLC5A12 ST14 MYORG TMEM45B MTMR11 AKAP1 PPARA ABCC6
AC009014.3 SERPINA1 ARHGEF10L NEUROD1 RNF128 LRATD1 SFXN3 ANKS4B RNF224 NHERF1 FOXA1 GPD1 URAD KBTBD11 SLC46A3 OAT NEO1 DOK4 ATOH1 CHST13 SOWAHA PPIP5K1 EPCAM HEPACAM2 PRODH
TSPAN3 NKX2-3 TRIM14 PBLD SCPEP1 SLC6A20 PIK3C2B EPPK1 MNX1 ABR SLCO2B1 ALDH1B1 CDH17 ERBB2 PRKG2 FOXP4 SUCLG2 PRDM16 CELF3 ACE2 LGALS4 MISP FOXA3 INAVA CERK
ACVR1B SEMA6A GIPC2 STX3 NEDD4L GUCY2C SMLR1 ANPEP ATRN WNK2 SYNPO MAMDC4 CMIP MMP15 FBXO2 CASK PDZD7 POFUT1 ATP8B1 MYO1D ATP1B3 CLRN3 HADH GSTA1 BTNL8
AGXT2 P2RX1 ATP1A1 PRR5L EFNA2 PRAG1 SLC6A7 POF1B HKDC1 HMX3 F2RL1 ENPP7 APOA1 INSM1 NFATC2 ABCC2 DNASE1 TNIK LMTK1 RAB29 TDP2 MYRF PLCB3 RFLNA C1orf115
BAHCC1 UCN3 AGT CELP PADI2 MST1 F7 GNS CCL25 TMPRSS2 BTNL3 ESPN TEP1 GCG RXRA APOB SULT2A1 UGT3A1 CAMSAP3 DHRS11 CIB2 GCNT1 FCGRT CEBPG VILL
RBP2 SOX9 C1orf116 NKX1-2 PRXL2B SEMA6D MOGAT2 MYO18A NR1H4 GNA11 SCG2 NPTN NPY6RP MYOM3 ARID3A PLA2G12B MELTF IGSF9 MYO5B LTA4H ELOVL7 SLC6A19 SLC17A4 ATP9A GFRA3
SMAD7 EGF RENBP MYO1A SULT1C2 ZZEF1 SCGN SEMA4G ARHGAP27 PLEKHA7 TNFRSF11A CPS1 THRB ANO9 PLXNA2 ST6GAL1 MUC2 NDRG1 GRIK4 OTC UNC93A ATP6V1B2 NELL2 PARP1P1 GLS
NET1 FN3K A1CF FEV CHAT DAB1 SLC17A5 GALNT8 NR1I2 GPR142 FARP2 CYP2S1 HMX2 TNFRSF14 TMEM176A RAB11FIP1 SELENOP NCAM1 HHLA2 LIMA1 FRZB EXOC3 CUBN NRARP NEUROG3
DGAT1 REEP6 CPXM2 ANXA13 UPK3A KIF3B LASP1 SRC PIPOX RGN SLC2A2 DENND5B ASS1 BRPF3 ADGRB2 CHRM4 PLD1 CDC42EP5 GALNT12 SLC45A3 MFN2 BMP5 KLC4 MARCHF8 ZFPM1
